# PMC9388621-41598 2022 17111 MOESM4 ESM.xlsx-DOWN Uniqueforchronic M3-symbol

Organism: Homo sapiens
Source: Enrichr library Rummagene signatures
Set type: gene sets mined from supplementary tables of open-access papers
Resource: https://rummagene.com/

Labelled down (179):
ABCA6 ACSS1 ACTG2 ACY1 ADAMTSL4 ADD3 AKAP8L ALDH1L2 ALMS1 ANGPT2 ANGPTL1 ANKRD27 ANO3 APOA1 ARHGAP10 ARHGEF25 ARHGEF28 ARSK ATF3 ATP11C BMX BRD3 C4BPA CA4 CBLN2
CBX6 CBY1 CCDC191 CCDC9B CCSER1 CD200 CDCA7L CDR2 CEP85L CHPT1 CLDN5 CLU CMYA5 CPED1 CPNE8 CRAT CRIM1 CSPG4 CYFIP2 CYP26B1 CYP27A1 DNAJC6 DPYSL2 DYNLRB2 DYRK1B
DZIP1L EFCAB7 EFNA4 ERMP1 EYA1 FAM13C FAM228B FGF10 FGF13 FGF2 FGL1 FIBIN FLNC GCNT1 GK5 GNE GNPTAB GOLGA7B GRIA3 GSTT1 HOXA7 HSD17B11 HSPB2 HSPB7 IRAK1BP1
ISOC1 ITGB3 JDP2 KCTD6 KIF27 KLHL26 LCAT LDOC1 LFNG LNPEP LRATD2 LZTS2 MALT1 MAOA MARVELD3 MEDAG MERTK MFAP5 MSANTD2 MTHFR MYLK MZF1 NEDD4L NEK6 NEK7
NKIRAS1 NOSTRIN NPAT NPDC1 NUDT12 OTX1 PCDH18 PCNX4 PDE4A PDE6D PDLIM3 PDLIM4 PHF1 PHLDB1 PKN1 PLA2G2F PLCXD3 PLTP PMP22 POGZ PPARGC1A PPP1R14A PRG4 PRKAB1 PRKAR1B
PRPSAP1 PTCH2 PTGDS RAB15 RAB27A RBM38 RBP4 RILP ROGDI RRAD RTL5 S1PR1 SENP7 SEPTIN6 SERPINE2 SERPING1 SHROOM1 SLC16A7 SLC1A3 SLC25A23 SLC43A1 SLC60A1 SMARCD1 SMARCD2 SNAPC4
SOD3 SP140 SP140L SPTBN1 SRD5A3 ST7L SYNE1 TACC1 TBXA2R TCAF1 TCF7L2 TJAP1 TMCC3 TMEM107 TMEM200B TMEM260 TMOD2 TRIM65 TSKU TTC28 UGT1A1 USP28 VRK3 WDR59 ZEB2
ZMYM4 ZNF263 ZNF318 ZNF784

Study: PMC9388621
